Gene set: HUCCT1
Species: Homo sapiens
Database: Harmonizome dataset COSMIC Cell Line Gene CNV Profiles
Description: A immortal human cell line cell that has the characteristics: Human bile duct carcinoma. This cell line produces carbohydrate antigen 19/9 in serum-free medium. TKG0389(Deposited from Tohoku Univ.). (Cell Line Ontology, CLO_0050009)
Set type: cell line
Association: gene-cell line associations by copy number variation of gene across cell lines
Measurement: copy number variation by microarray

Low copy number (5):
HSF5, RNF43, GSTTP2, LOC391322, GSTT1
